Disease: hypomyelinating leukodystrophy 8
Species: Homo sapiens
Database: Rat Genome Database disease ontology annotations
Description: A hypomyelinating leukodystrophy characterized by autosomal recessive inheritance of early childhood onset of cerebellar ataxia, mild intellectual disabilities associated with diffuse hypomyelination and variable development of oligodontia and/or hypogonadotropic hypogonadism that has material basis in compound heterozygous mutation in the POLR3B gene on chromosome 12q23.
Identifier: DOID:0060797
Synonyms: 4H leukodystrophy 2; cerebellar hypoplasia with endosteal sclerosis; endosteal sclerosis-cerebellar hypoplasia syndrome; HLD8; hypomyelinating leukodystrophy 8 with or without oligodontia and-or hypogonadotropic hypogonadism
Parent terms: is a autosomal recessive disease; is a cerebellar ataxia; is a hypomyelinating leukodystrophy; is a osteosclerosis; is a Neurodevelopmental Disorders
Evidence codes: IAGP association of genotype and phenotype

Genes annotated directly (2):
- POLR3A (RNA polymerase III subunit A): IAGP from ClinVar PMID:21855841
- POLR3B (RNA polymerase III subunit B): IAGP from ClinVar; IAGP from OMIM; IAGP from ClinVar PMID:16199547; 7 more
